# ventral acute muscle cell

Organism: Drosophila melanogaster
Source: FlyBase phenotype annotations (phenotypic class, or the anatomical structure affected)

Any muscle cell (FBbt:00005074) that is part of some ventral acute muscle (FBbt:00058310).

Genes whose perturbation gives this phenotype (2):
- mas (masquerade): mas<x124> PMID:7851790; mas<xs76> PMID:7851790
- Sin3A (Sin3A): Sin3A<08269> PMID:25088419

Further genes annotated to more specific terms (19):
- ap (apterous)
- numb (numb)
- ksr (kinase suppressor of ras)
- Ubx (Ultrabithorax)
- zip (zipper)
- Git (G protein-coupled receptor kinase interacting ArfGAP)
- Raf (Raf oncogene)
- Pak (p21-activated kinase)
- rho (rhomboid)
- Ras85D (Ras oncogene at 85D)
- vn (vein)
- Egfr (Epidermal growth factor receptor)
- dos (daughter of sevenless)
- spi (spitz)
- pnt (pointed)
- Dr (Drop)
- LanA (Laminin A)
- csw (corkscrew)
- slou (slouch)

Identifier: FBbt:00000477
Parent terms: is a larval acute muscle cell; is a larval external muscle cell; part of ventral acute muscle
Child terms with annotated genes: A1-7 ventral acute muscle cell (19); muscle cell of ventral acute muscle 1 (4)
